microRNA set: positive regulation of phosphatase activity
Species: Homo sapiens
Database: miEAA, miRPathDB GO Biological process mature

microRNAs (4):
- hsa-miR-214-3p
- hsa-miR-29b-3p
- hsa-miR-196b-5p
- hsa-miR-125a-5p
